# mitotic G2 DNA damage checkpoint signaling (GO:0007095)

Organism: Mus musculus
Source: miEAA, GO Annotations indirect mature

microRNAs (97):
mmu-let-7b-5p, mmu-miR-10a-5p, mmu-miR-10b-5p, mmu-miR-1192, mmu-miR-1195, mmu-miR-1199-5p, mmu-miR-122-5p, mmu-miR-124-3p, mmu-miR-1264-3p, mmu-miR-129-5p, mmu-miR-135a-5p, mmu-miR-135b-5p, mmu-miR-139-5p, mmu-miR-149-5p, mmu-miR-17-5p, mmu-miR-181a-5p, mmu-miR-183-5p, mmu-miR-1843a-5p, mmu-miR-1896, mmu-miR-1933-3p, mmu-miR-1b-5p, mmu-miR-200b-3p, mmu-miR-200c-3p, mmu-miR-23a-3p, mmu-miR-23b-3p,
mmu-miR-24-3p, mmu-miR-26a-5p, mmu-miR-291a-3p, mmu-miR-291b-3p, mmu-miR-294-3p, mmu-miR-295-3p, mmu-miR-297a-5p, mmu-miR-297b-3p, mmu-miR-298-5p, mmu-miR-301b-3p, mmu-miR-302d-3p, mmu-miR-3064-5p, mmu-miR-3082-5p, mmu-miR-3085-3p, mmu-miR-3087-3p, mmu-miR-3089-5p, mmu-miR-3100-3p, mmu-miR-3110-5p, mmu-miR-325-3p, mmu-miR-328-3p, mmu-miR-329-3p, mmu-miR-339-5p, mmu-miR-342-3p, mmu-miR-3470a, mmu-miR-34a-5p,
mmu-miR-34b-5p, mmu-miR-34c-5p, mmu-miR-362-3p, mmu-miR-362-5p, mmu-miR-369-3p, mmu-miR-377-3p, mmu-miR-425-5p, mmu-miR-429-3p, mmu-miR-449a-5p, mmu-miR-449b, mmu-miR-449c-5p, mmu-miR-466a-3p, mmu-miR-466b-3p, mmu-miR-466c-3p, mmu-miR-466d-3p, mmu-miR-466e-3p, mmu-miR-466f-3p, mmu-miR-466f-5p, mmu-miR-466i-3p, mmu-miR-466m-3p, mmu-miR-466n-3p, mmu-miR-466o-3p, mmu-miR-466p-3p, mmu-miR-466q, mmu-miR-467f,
mmu-miR-467g, mmu-miR-484, mmu-miR-495-3p, mmu-miR-503-5p, mmu-miR-511-5p, mmu-miR-5119, mmu-miR-5125, mmu-miR-5135, mmu-miR-532-5p, mmu-miR-539-5p, mmu-miR-542-3p, mmu-miR-546, mmu-miR-582-5p, mmu-miR-669c-3p, mmu-miR-669f-3p, mmu-miR-669m-3p, mmu-miR-672-3p, mmu-miR-704, mmu-miR-706, mmu-miR-709, mmu-miR-743a-3p, mmu-miR-743b-3p
